Transcription factor: TAL1 (TAL bHLH transcription factor 1, erythroid differentiation factor)
Organism: Homo sapiens
Source: UniBind robust binding sites (part 1 of 3)
Method: ChIP-seq peaks with a well-placed motif match, within 1000 bases of a transcription start site; from most of the collection's experiments

Genes with a site, most supported first (6470):
PIGV, ENSG00000223282, GCSAML, CACNA2D4, IGF1, CHRNA5, QPRT, SPN, CTDSP1, STK4, C21orf58, MIR648, MIR4766, ENSG00000290079, LOC124900931, LATS1, CHCHD2, DMTN, RNU6ATAC32P, IDNK, ENSG00000289123, UBE2V1P4, H6PD, THRAP3, GBP5,
LINC01686, AL136987.1, PTPN7, ZNF678, SNORD3J, ENSG00000224162, HHEX, ENSG00000289990, LPXN, RN7SKP192, LINC02728, HMBS, RESF1, ENSG00000255760, AC026120.3, LINC02391, APPL2, ENSG00000277831, ENSG00000233672, ENSG00000225579, MKRN3, LOC105370777, ALDH1A2, AC010333.3, AC009127.1,
MYO1C, ATP2A3, LOC105371773, AC015813.1, LDLRAD4, AC011731.1, MAPRE2, SLC39A3, ENSG00000267001, GNA15-DT, TMIGD2, F2RL3, ENSG00000290100, TMEM87B, AC093675.1, XIRP2, MIR4437, ENSG00000289389, ASIC4, LOC105372738, MX2, H3P11, C3orf86P, MIR5193, ENSG00000250129,
S100Z, LINC02863, AL133268.2, PI16, ZNF451, RNY3P11, ENSG00000236703, LOC124901407, ADGB, LOC645967, GPR146, AC093734.1, CCM2, BNIP3L, ENSG00000253633, SPINK4, AL161729.2, HEMGN, CT70, PCYT1B, AL034397.2, MIR223HG, ACOT7, ENSG00000232298, SNHG12,
LAPTM5, ENSG00000284543, AC114489.1, ENSG00000288955, LOC107984948, RPS8, AL592166.1, SNORD55, ENSG00000230138, ATG4C, GFI1, CHI3L2, ENSG00000233730, TPM3, ATP8B2, LMNA, ENSG00000289593, SH2D2A, AL138899.1, IFI16, FCGR2A, RPS17P6, Z97198.1, RABGAP1L, DHX9,
ENSG00000287808, ENSG00000288925, LOC124900428, ENSG00000223869, ENSG00000227953, WDR37, LOC105376387, USP6NL, AIFM1P1, NRP1, DDIT4-AS1, ENSG00000231471, OLMALINC, ENSG00000289301, KAZALD1, KAZALD1-DT, PPFIBP2, AMPD3, AC006299.1, SVIP, TIMM10, YPEL4, CLP1, PLAAT5, AP005273.1,
SLC25A45, NEAT1, ENSG00000290057, MALAT1, AP000769.2, RNF121, XNDC1N, XNDC1N-ZNF705EP-ALG1L9P, ATG16L2, FXYD2, ARCN1, CHD4, C1RL, C1RL-AS1, STYK1, ITPR2, FAR2-AS1, PCED1B-AS1, NFE2, ZNF385A, AC079313.2, AC025162.2, ENSG00000251301, PAFAH1B2P2, POLR3B,
AC079384.2, ORAI1, ENSG00000279283, ENSG00000236953, ENSG00000230731, RUBCNL, DHRS12, ENSG00000231856, ENSG00000234267, OSGEP, APEX1, AL355075.3, TRAV14DV4, SLC7A8, HECTD1, MIR4706, AL355076.2, STON2, ENSG00000258826, ENSG00000175779, ENSG00000259709, SMAD3, ENSG00000257060, ENSG00000280304, CARHSP1,
CARHSP1-DT, LINC02128, LOC388282, CBFB, SLC38A8, CBFA2T3, DBNDD1, SPNS3, SHBG, SAT2, SNORD118, ENSG00000279152, NDEL1, ELAC2, SPECC1, MYO18A, MIR4724, ENSG00000262879, ANKRD40, SCPEP1, TSPOAP1, MIR4729, AMZ2P1, RPL17P41, UNC13D,
SPHK1, SEPTIN9, Y_RNA, TMC6, YES1, MYL12A, AP005329.3, AP005482.2, DYM-AS1, ENSG00000288906, FCER2, ICAM3, CALR, RASAL3, TPM4, NIBAN3, ZNF93, AC005394.1, ACTN4, GMFG, ENSG00000290031, NKG7, ENSG00000236008, ID2-AS1, NBAS,
SOS1, AC007100.1, ARHGAP25, SMANTIS, MTHFD2, ENSG00000288960, IL1R1, IL18RAP, ENSG00000278962, PSD4, RNU4ATAC, ENSG00000265451, ENSG00000228236, NFE2L2, ENSG00000290089, AC005540.1, MOB4, DNAJB2, RHBDD1, ENSG00000290086, ENSG00000289157, CAB39, ASIP, SNORA71E, PLTP,
ZNF334, SNAP23P1, LINC01270, CASS4, ENSG00000237945, RNU6-696P, ENSG00000205622, UMODL1, UBASH3A, AP001046.1, LINC01679, ADA2, TUBA8, VPREB1, CRYBB1, OSM, Z82215.1, GRAP2, SACK1F, MRTFA, PRR5, GRAMD4, LOC124906209, CMTM6, LZTFL1,
CCRL2, CCR5AS, SHISA5, ATXN7, MIR1284, LINC00877, NFKBIZ, LINC01215, RETNLB, PLSCR2, CPA3, HLTF, HLTF-AS1, KLHL6, ABCF3, AC069213.1, ENSG00000232065, AC112253.1, NUDT9, SPP1, ABCG2, MMRN1, SLC39A8, EXOSC9, ENSG00000287642,
ENSG00000290017, C9, AC034238.2, ANKRD55-AS1, MAST4, IQGAP2, MSH3, DHFR, LUCAT1, CAST, ENSG00000230612, ENSG00000249881, UBTD2, UIMC1, DOK3, PHACTR1, H4C5, ZSCAN31, ENSG00000289467, ENSG00000290051, FKBP5, ENSG00000237947, TREML2, CNPY3, ENSG00000287825,
POU3F2, CEP85L, LRP11-AS1, COXFA4, AC007029.1, MTURN, ENSG00000290103, RNU6-849P, CHCHD3, STMP1, RNU1-58P, LINC03023, ENSG00000280215, XPO7, AP006545.3, THAP1, ENSG00000286837, ENSG00000254687, RNU4-50P, STAU2, LOC105375924, SACK1A, ENSG00000253258, MIR1205, SLA,
SMARCA2, KDM4C, ENSG00000254633, TBC1D2, SH2D3C, ENSG00000289933, RNU7-7P, USP9X, CXCR3, ITM2A, CHCHD2P1, ENSG00000232725, ARHGAP4, KCNAB2, RERE, CTNNBIP1, MAD2L2, BX284668.6, ENSG00000290122, PLA2G2C, UBXN10, ENSG00000236936, RAP1GAP, LINC00339, LINC01635,
ENSG00000289694, FUCA1, SRSF10, GRHL3, SNORA44, SNORA16A, TAF12, AL360012.1, RNU11, SERINC2, MRPS15, AIRIM, INPP5B, LINC01343, AL354702.2, MACF1, SCMH1, PPIH, ELOVL1, ENSG00000288772, HYI, HYI-AS1, SLC6A9, RNU5D-1, ENSG00000290081,
TTC39A, ZYG11B, TCEANC2, MIR4781, LINC01361, PRKACB, SSX2IP, AC099063.1, ENSG00000223787, DIPK1A, SLC44A3-AS1, MIR7852, ENSG00000226822, SLC25A24, ENSG00000280186, TAF13, PSRC1, MYBPHL, KCNA2, CD53, DENND2D, TRIM33, ATP1A1-AS1, RNA5SP55, HSD3BP2,
ENSG00000244619, RNVU1-6, ENSG00000233396, AC239799.2, RNVU1-8, LYSMD1, ENSG00000163156, CELF3, FLG-AS1, PRR9, S100A5, S100A4, ARHGEF2, CD1E, SPTA1, ACKR1, ENSG00000279430, LINC01133, F11R, PPOX, ENSG00000290115, ENSG00000203307, POGK, CD247, AL359962.3,
TBX19, ENSG00000231424, TNFSF4, SMG7, TSEN15, NIBAN1, RO60, TMEM9, ELF3, LGR6, BTG2, LAX1, PLEKHA6, MDM4, RNA5SP75, TMCC2, FCMR, CD34, TRAF3IP3, UTP25, TRAF5, PACC1, RPS6KC1, TGFB2, ENSG00000232480,
AL929091.1, LBR, LOC101927401, NUP133, ENSG00000223635, ENSG00000289377, ZNF670-ZNF695, ZNF670, NLRP3, ENSG00000289994, FBH1, ENSG00000289920, AL355870.1, VIM, ST8SIA6, LINC02643, SPAG6, ENSG00000289350, RAB18, ITGB1-DT, RASSF4, TMEM72-AS1, AL353801.3, LOC105378305, AC022387.2,
HK1, PALD1, PRF1, ENSG00000237139, C10orf55, AC063962.1, PRXL2A, SH2D4B, IFIT3, ENSG00000224289, PCGF5, RNA5SP324, PIK3AP1, MIR607, LCOR, SFRP5, LINC01514, HPS6, ENSG00000166272, RPS15AP29, GPAM, AL139120.1, NHLRC2, DCLRE1A, SLC18A2-AS1,
AC025947.1, UROS, LINC01163, DPYSL4, ENSG00000289568, IFITM3, AC136475.5, TSPAN32, KCNQ1, ENSG00000285498, GVINP2, LINC02709, EIF4G2, LOC101928053, LOC124902629, ENSG00000289919, SOX6, MRGPRX2, PAX6, WT1-AS, WT1, CAT, ENSG00000289526, PRR5L, SPI1,
MIR4487, AGBL2, FAM111A, FAM111A-DT, LOC100422399, MS4A5, CPSF7, SDHAF2, ENSG00000256591, RAB3IL1, FTH1, ENSG00000279491, WDR74, RNU2-2, RNU6-1306P, FERMT3, RASGRP2, EHD1, SPDYC, EHBP1L1, ENSG00000289339, ENSG00000290026, OVOL1-AS1, CFL1, SPTBN2,
PTPRCAP, FADD, ENSG00000256681, AP003119.1, LOC101929174, ENSG00000279454, AMOTL1, NPAT, ATM, MPZL3, SORL1, OR8F1P, ESAM-AS1, ENSG00000289093, FLI1, LRTM2, AC005342.2, AC005293.1, TIGAR, TNFRSF1A, ENSG00000285238, LPAR5, COPS7A, AC125494.3, ENSG00000288814,
PTMS, LOC105369728, ENSG00000291107, ART4, ARHGDIB, LDHB, ENSG00000285854, CMAS, ST8SIA1, TM7SF3, CAPRIN2, LINC00941, AC010198.1, ENSG00000276058, RPLP2P4, FGD4, RPAP3, ENSG00000257433, SENP1, PFKM, DHH-AS1, BCDIN3D, LARP4, ENSG00000271018, GALNT6,
ENSG00000258120, SOAT2, SCAT2, OR10P1, PYM1, PAN2, R3HDM2, USP15, MIR6125, LOC105369187, LOC124902964, NAP1L1, ENSG00000257512, ENSG00000258271, TMCC3, LOC100287148, ENSG00000289557, AC078874.1, TCP11L2, CORO1C, HVCN1, PPP1CC, SH2B3, SDSL, ENSG00000257359,
MAP1LC3B2, FBXW8, ENSG00000256311, PRKAB1, PRKAB1-AS1, PLA2G1B, AC069234.1, KDM2B, PSMD9, ENSG00000256950, AC069503.4, DIABLO, LOC128125816, HCAR1, ENSG00000280138, ENSG00000256827, FBRSL1, RNU6-327P, TNFRSF19, ENSG00000273628, LINC00463, USP12, ENSG00000230641, LINC00426, ALOX5AP,
EPSTI1, SMIM2-AS1, ENSG00000289852, LCP1, RNU2-6P, ENSG00000289887, HMGB3P4, TPP2, LIG4, ABHD13, AL161431.1, COL4A2-AS1, TRAV31, TRAJ24, TRAJ23, NRL, RPL27P1, AL121852.1, BAZ1A-AS1, RN7SL2, AL627171.1, ENSG00000282885, ENSG00000214900, ENSG00000289531, GNG2,
DAAM1, PPM1A, HIF1A, ENSG00000258777, LOC124903437, ZBTB25, ZBTB1, SPTB, ENSG00000288779, ENSG00000214759, RPL21P7, ENSG00000258477, PTGR2, FLVCR2, LINC02288, LINC02328, ENSG00000275198, GPR68, AL356017.1, VRK1, EXOC3L4, TNFAIP2, ENSG00000289917, ENSG00000259717, IGHV7-81,
FMN1, ENSG00000287973, KNL1, C15orf62, AC051619.4, GALK2, LYSMD2, AC084781.1, AC092079.2, AC007950.2, AC100830.2, AC100830.3, AC069368.2, RNU5A-1, STOML1, STRA6, PPCDC, ENSG00000260483, CHRNA3, CTSH, IL16, ISG20, ENSG00000259699, ANPEP, SEMA4B,
FURIN, ARRDC4, AC019254.2, MPG, BAIAP3, ENSG00000140650, TMEM186, MRTFB, MIR365A, ENSG00000260430, TMC5-AS1, LOC107984888, RBBP6, IL21R, APOBR, RABEP2, LAT, ZNF48, ZNF688, ENSG00000261680, MIR762HG, ORAI3, AHSP, ENSG00000261092, NLRC5,
DRC7, BEAN1-AS1, ENSG00000260156, AC009097.3, GAN, ENSG00000289067, CMIP, MBTPS1, ENSG00000260018, ENSG00000261471, GSE1, ENSG00000260498, AC126696.1, ENSG00000261226, VPS9D1, P2RX1, RNF167, ACAP1, MYH10, AC005304.1, EPN2-AS1, AC233702.7, NUFIP2, CRLF3, EVI2A,
RHOT1, LNCMB1, RFFL, SLFN14, GSDMA, ATP6V0A1, ARL4D, DUSP3, CFAP97D1, G6PC3, ITGA2B, ACBD4, GOSR2, ENSG00000261886, ENSG00000262633, CDC27, ZNF652, ZNF652-AS1, ENSG00000249406, ENSG00000278963, NME1-NME2, NME1, MSI2, SRSF1, ENSG00000266086,
ENSG00000279069, MIR4736, TSPOAP1-AS1, USP32, MRC2, AC005828.3, AC005828.4, CYB561, TCAM1P, ICAM2, PSMD12, ENSG00000227036, SLC39A11, FDXR, PRPSAP1, MFSD11, SRSF2, LOC112268198, ENSG00000279572, ENSG00000267737, SCAT1, CYTH1, TIMP2, ENSG00000262772, AC132938.2,
AP000894.4, ENSG00000177337, DLGAP1-AS6, TXNDC2, SEH1L, RNF125, ENSG00000263917, SLC14A1, SIGLEC15, LINC01929, MALT1, MALT1-AS1, AC090409.1, TNFRSF11A, ZNF407, BSG, ARHGAP45, ENSG00000267736, TLE2, YJU2, ENSG00000280247, LRG1, ENSG00000267385, STXBP2, AC008763.1,
MARCHF2, OR7G1, ANGPTL6, KRI1, EPOR, ACP5, AC018761.3, KLF1, DAND5, LYL1, MIR27A, MIR23A, MIR24-2, NDUFB7, ADGRE3, ADGRE2, CYP4F36P, ENSG00000269243, AC008764.5, MRPL34, BST2, BISPR, PDE4C, GDF15, FKBP8,
ENSG00000259242, AC005381.1, ERVE-5, IGFLR1, ENSG00000267375, BLVRB, TMEM91, LOC93429, SLC1A5, MIR3190, MIR3191, BBC3, CABP5, ODAD1, SPHK2, PPP1R15A, ENSG00000268957, ENSG00000269580, ZNF175, HMGN1P32, PPP6R1, SHISA7, ZNF444, ENSG00000266907, UBE2M,
RSAD2, AC007463.1, ENSG00000236790, MIR3125, RN7SKP168, SLC30A6, SLC30A6-DT, SRSF7, GEMIN6, ENSG00000227028, VDAC1P13, AC010883.1, MSH6, AC093159.1, UGP2, LINC02576, PCBP1-AS1, SFXN5, FBXO41, ST6GALNAC2P1, VAMP8, RNU2-63P, LOC105374852, TSGA10, LIPT1,
ENSG00000273155, FHL2, AC092645.2, ENSG00000288524, PLEKHB2, HNMT, MMADHC-DT, GPD2, ENSG00000280105, SCN9A, DHRS9, CYBRD1, DLX1, AC079305.1, OSBPL6, LINC01825, STK17B, C2orf66, NIF3L1, PPIL3, CFLAR, CASP8, RAPH1, ENSG00000279348, ENSG00000233143,
TMBIM1, ABCB6, INHA, OBSL1, DOCK10, HJURP, AC112721.2, ILKAP, TRIB3, SNPH, FKBP1A, ENSG00000274322, MIR6869, NSFL1C, CPXM1, ENSG00000274949, LINC01433, ENSG00000252096, BTBD3, LINC00656, MIR3193, POFUT1, PLAGL2, PROCR, ENSG00000230155,
SPAG4, RBL1, AL136172.1, AL034422.1, AL109614.1, PPP1R16B, HNF4A-AS1, TNNC2, PCIF1, AL162458.1, AL133520.1, NCOA3, AL161937.1, LINC01275, RN7SL672P, RIPOR3, ENSG00000176659, CDH4-AS2, ENSG00000273812, ENSG00000289634, AL357033.3, ENSG00000277496, MIR6813, ENSG00000233236, MIR155,
RWDD2B, AP000255.1, MORC3, AP000692.2, CLDN14-AS1, ENSG00000289221, TTC3, DYRK1A, LINC01671, PDXK, ENSG00000289546, ADARB1, AP001476.2, CECR2, GP1BB, AC007731.3, CRKL, ENSG00000289564, IGLV6-57, IGLL1, MYO18B, HPS4, TFIP11, TFIP11-DT, TPST2,
Z95115.2, ENSG00000289846, RNU6-564P, AC004832.4, ENSG00000227813, YWHAH-AS1, APOL2, RAC2, MICALL1, APOBEC3C, ENSG00000284554, SREBF2, PACSIN2, PRR5-ARHGAP8, SSUH2, OGG1, GHRL, ENSG00000288969, AC022001.2, AC090948.1, LINC00690, SAP18P3, RPL15, NKIRAS1, CCR4,
GLB1, TMPPE, SLC22A13, ENSG00000284669, ENSG00000289169, SS18L2, SEC22C, ENSG00000289558, POMGNT2, ENSG00000280173, AC096920.1, CISH, MAPKAPK3, TLR9, RFT1, CACNA2D3, ACOX2, CCDC137P1, SHQ1, GBE1, CPOX, ADGRG7, ENSG00000175841, MYH15, IGSF11-AS1,
LOC124906346, SLC41A3, SLC41A3-AS1, TMCC1, LOC124906340, ATP2C1, BFSP2-AS1, ENSG00000214301, PCCB, AC096992.2, ENSG00000214283, DIPK2A, P2RY14, MRPL42P6, ENSG00000289315, AC084036.1, TIPARP, LINC00886, LINC00881, ENSG00000289233, ECT2, ZMAT3, PIK3CA, PIK3CA-DT, KCNMB3,
SOX2-OT, ABCC5-AS1, ABCC5, ST6GAL1, AC117469.1, AC092933.2, ENSG00000215367, SH3TC1, RELL1, SMIM14, SMIM14-DT, RHOH, AC095057.2, SCFD2, CRACD, UBA6, UBA6-DT, ENAM-AS1, RUFY3, ADAMTS3, SCARB2, LOC101928893, ARHGAP24, HSD17B11, UBE2D3,
ENSG00000288691, CAMK2D, AFG2A, NUDT6, HSPA4L, SLC7A11, ENSG00000201533, ENSG00000286320, ENSG00000290022, RN7SKP235, MIR7849, PLRG1, WWC2-AS1, ENSG00000249096, MIR3945HG, ENSG00000249539, AC116361.1, ENSG00000250984, RPL9P17, DAB2, ENSG00000289699, PRKAA1, ENSG00000288911, C7, ENSG00000286656,
ENSG00000289206, AC008875.1, PARP8, ARL15, ENSG00000288957, GZMA, ENSG00000229666, PIK3R1, AC008972.1, LINC01332, MEF2C, Metazoa_SRP, NR2F1, FABP5P5, RN7SKP57, PGGT1B, AC008494.3, TNFAIP8, ACSL6, AC034206.1, ENSG00000120709, CDC25C, AC008667.3, AC008667.4, NDFIP1,
ENSG00000253852, LINC01366, KCNIP1, LOC105377730, ENSG00000289170, RNF44, MXD3, TRIM41, MIR4638, LINC01011, ENSG00000271361, ENSG00000288612, RPS25P7, ENSG00000216657, ENSG00000279368, LOC100130357, AL008729.2, MCUR1, SLC17A2, LINC02980, H4C4, VN1R12P, H4C9, ENSG00000290032, H1-5,
MIR3934, RPL7P25, ENSG00000204110, KCNK17, ENSG00000223946, EXOSC8P1, LOC105375070, TRAM2, TRAM2-AS1, GSTA4, RN7SK, LRRC1, LRRC1-DT, ENSG00000227706, AL713998.4, ENSG00000279289, COX7A2, ENSG00000279565, LOC124901358, UFL1, ENSG00000233797, AL033379.1, ATG5, TRAF3IP2, NCOA7,
SAMD3, RPS12, SNORD101, AL355881.1, LOC101928373, BCLAF1, LOC124901408, PEX7, ENSG00000283265, TNFAIP3, ENSG00000237499, REPS1, TXLNB, HIVEP2, PEX3, ADAT2, RNA5SP221, PLAGL1, ZBTB2, EZR, EZR-AS1, LINC02901, ENSG00000112541, LINC00602, HNRNPA1P49,
LFNG, RNU6-218P, ZDHHC4, LOC107986763, AC073333.1, SP8, IGF2BP3, LOC107986777, NPY, SKAP2, CPVL, AC007036.3, AQP1, EPDR1, ENSG00000290065, H2AZ2, HUS1, GRB10, VOPP1, BNIP3P11, ZP3, HGF, DMTF1, DMTF1-AS1, MIR591,
GAL3ST4, TFR2, CUX1, ENSG00000228393, ENSG00000243193, TES, ENSG00000279086, ENSG00000235945, ENSG00000004866, AC058791.1, RNU6-92P, AC008154.2, CNOT4, CREB3L2, RNY1, GHET1, REPIN1, NOS3, CHPF2, LMBR1, RNU7-55P, DLC1, VPS37A, CNOT7, LINC02153,
CHMP7, LOC105379327, ENSG00000289461, PPP2R2A, AC137579.1, AC087623.2, ANK1, ENSG00000289514, FNTA, UBE2V2, SGK3, LY96, PKIA, CA1, ENSG00000253394, TMEM64, LOC124906712, SLEAR, ENSG00000202360, ENSG00000253320, LOC101927413, TMEM65, LINC00964, LOC105375743, TRIB1,
LINC00861, MIR1207, PVT1, CYRIB, AC133634.1, PTK2, SLC45A4, PLEC, AC233992.1, ENSG00000255530, UHRF2, ENSG00000214121, NFX1, ENSG00000279489, PRKACG, PCA3, ENSG00000237529, ENSG00000288968, ZNF510, AL359710.1, TMEFF1, ENSG00000259953, DELEC1, GSN, GSN-AS1,
STOM, LOC102723324, AL450263.1, NIBAN2, STXBP1, KYAT1, SETX, GFI1B, SARDH, NOTCH1, EGFL7, RNU6-800P, ENSG00000289959, GEMIN8, RPS6KA3, TAB3, DDX3X, CXXC1P1, GATA1, ENSG00000279155, AC232271.1, HEPH, ENSG00000226515, P2RY10, ENSG00000289870,
ZDHHC9, RAB33A, MBNL3, ARHGEF6, DKC1, LINC01342, AL390719.2, TNFRSF4, NADK, GNB1, TMEM52, SKI, PRXL2B, ENSG00000289610, ARHGEF16, TPRG1L, AL513320.1, TP73, TP73-AS2, CEP104, DFFB, AL355602.1, PLEKHG5, THAP3, PIK3CD,
KIF1B, TARDBP, MTHFR, CLCN6, NPPA, ENSG00000275915, NPPB, DHRS3, ENSG00000288927, AC254633.1, AL031293.1, KAZN, EFHD2, CELA2A, AL121992.2, PLEKHM2, ENSG00000291077, ENSG00000237276, RNU1-2, CROCC, AL590644.1, RCC2, ENSG00000290096, ENSG00000225387, AL137127.1,
UBR4, SLC66A1, AKR7A2, ENSG00000158747, MICOS10, MICOS10-DT, ENSG00000270136, TMCO4, SH2D5, AL663074.1, EIF4G3, ENSG00000236216, NBPF3, KDM1A, TEX46, ENSG00000289014, LUZP1, ZNF436, ZNF436-AS1, ASAP3, PITHD1, ELOA-AS1, CNR2, PNRC2, ENSG00000288982,
RCAN3AS, RPL26P8, SRRM1, RUNX3, MIR4425, ENSG00000285823, SYF2, AL031432.4, AL020996.3, CEP85, UBXN11, CD52, ZNF683, ENSG00000289452, ARID1A, ENSG00000290006, NR0B2, NPM1P39, WDTC1, FGR, ENSG00000289576, ATP5IF1, ENSG00000290123, PHACTR4, ENSG00000229388,
ENSG00000237934, ENSG00000231251, RN7SL371P, ENSG00000229167, HCRTR1, AL136115.2, TMEM39B, AL445248.1, LCK, BSDC1, ENSG00000270850, LOC100420336, TFAP2E-AS1, CLSPN, ADPRS, EVA1B, STK40, CSF3R, ZC3H12A, LITATS1, YRDC, C1orf122, NDUFS5, TMCO2, ZMPSTE24,
ENSG00000259943, SMAP2, ZFP69B, ZFP69B-DT, EXO5, ENSG00000238287, GTF2F2P2, AC119677.1, LOC100128362, AL391730.2, CTPS1, ENSG00000287587, FOXJ3, ERMAP, ATP6V0CP4, AC099795.1, ATP6V0B, RNU5F-1, SNORD46, PLK3, UROD, AKR1A1, ENSG00000225779, ENSG00000291138, LINC01398,
TAL1, STIL, CMPK1, MIR4421, MIR6500, EPS15-AS1, TXNDC12, BTF3L4, SCP2, ENSG00000225632, MIR4422HG, OMA1, AL035411.3, ENSG00000283445, LOC101926907, ENSG00000290013, ENSG00000237352, AL592431.2, HSD52, NFIA, NFIA-AS1, MIR3116-1, MIR3116-2, LEPR, LEPROT,
SGIP1, HNRNPCP9, AL035412.1, LINC01707, ANKRD13C, ANKRD13C-DT, CTH, ZRANB2, ZRANB2-DT, ACADM, ENSG00000230863, ENSG00000233099, ZZZ3, NSRP1P1, TTLL7, SPATA1, GNG5, DNAI3, C1orf52, HS2ST1, SELENOF, ENSG00000267561, LOC100421468, LOC100421465, LINC01140,
GBP2, LRRC8B, AL596214.1, LRRC8C, LRRC8C-DT, ENSG00000271949, SNORD3G, HFM1, BRDT, PRKAR1AP1, MTF2, DR1, ENSG00000223745, FNBP1L, ENSG00000224093, BCAR3, AL049796.1, GCLM, ARHGAP29, AC092802.2, DPYD, PLPPR5, FRRS1, RNU4-75P, SLC35A3,
AC118553.1, ENSG00000283761, CDC14A, DPH5, DPH5-DT, S1PR1, ENSG00000225938, AL359258.2, EEIG2, HENMT1, AL160171.1, AKNAD1, WDR47, AL356488.2, SCARNA2, SARS1, GNAT2, AMPD2, AHCYL1, AL160006.1, KCNC4, LAMTOR5-AS1, ENSG00000288803, CHIAP2, ENSG00000234020,
DDX20, LOC101928718, MRPL53P1, LRIG2, LRIG2-DT, MAGI3, PTPN22, ENSG00000225650, SIKE1, TSPAN2, ENSG00000229101, VANGL1, AL390066.2, MIR548AC, MIR942, SPAG17, LOC105378930, RNU1-75P, RNVU1-19, AC253572.2, EMBP1, AL592494.2, RNVU1-14, AC245014.3, TXNIP,
LOC124904613, ENSG00000287978, BCL9, ENSG00000235988, RNVU1-27, BOLA1, H2AC21, SF3B4, VPS45, ENSG00000285184, RPRD2, MCL1, LOC107985203, CTSK, ARNT, ANXA9, MINDY1, CDC42SE1, MLLT11, ENSG00000289288, TIPE2, VPS72, PSMD4, RFX5, RFX5-AS1,
CGN, AL391335.1, MRPL9, OAZ3, C2CD4D, ENSG00000233792, LCE3A, S100A2, INTS3, AL513523.4, GATAD2B, ENSG00000289935, DENND4B, AL358472.3, AQP10, IL6R, IL6R-AS1, AL162591.2, ADAR, KCNN3, PBXIP1, SHC1, CKS1B, ZBTB7B, SLC50A1,
PKLR, FDPS, ENSG00000227773, ASH1L, MSTO1, ASH1L-AS1, ARHGEF2-AS1, LOC105371729, TSACC, CCT3, ENSG00000288835, AL365181.3, MRPL24, HDGF, ARHGEF11, ETV3, CD1D, CD1A, CD1C, OR10T2, OR10T1P, LOC107985213, MNDA, FCER1A, FCRL6,
SLAMF8, TAGLN2, SLAMF9, NHLH1, SLAMF6, SLAMF1, AL121985.1, CD48, CD244, ENSG00000232879, TSTD1, ENSG00000270149, ARHGAP30, USP21, FCER1G, ENSG00000289141, FCRLA, FCRLB, UHMK1, PBX1-AS1, ALDH9A1, ENSG00000215838, ENSG00000234142, TADA1, STYXL2,
ENSG00000227776, TIPRL, ATP1B1, SELL, FIRRM, METTL18, GORAB-AS1, GORAB, RPL4P3, VAMP4, DNM3, PIGC, TNFSF18, AL022310.1, KLHL20, DARS2, CENPL, ZBTB37, GAS5, SERPINC1, RABGAP1L-DT, MRPS14, RPS29P4, ENSG00000289432, SOAT1,
ENSG00000270711, STX6, AL355482.2, ENSG00000228918, GLUL, RGS16, SMG7-AS1, ENSG00000289581, EDEM3, ENSG00000233583, GS1-279B7.1, ENSG00000232212, RGS18, RGS1, RGS2-AS1, ENSG00000228687, CFH, ENSG00000289697, DENND1B, NEK7, LOC124904478, ENSG00000233410, ZNF281, CAMSAP2, PKP1,
TNNT2, PHLDA3, PPP1R12B, CYB5R1, ENSG00000231547, CHI3L1, ATP2B4, ZC3H11A, ZBED6, REN, PIK3C2B, RNA5SP74, RBBP5, DSTYK, ENSG00000225063, RAB29, ENSG00000285417, RASSF5, IL10, IL19, C4BPB, CD55, ENSG00000203709, MIR205HG, HSD11B1,
C1orf74, ENSG00000203706, RNU5A-8P, AL034351.3, RD3, AC105275.1, SLC30A1, LPGAT1, LPGAT1-AS1, SNORA16B, ENSG00000224535, ENSG00000228067, ATF3, FLVCR1, FLVCR1-DT, SMYD2, CENPF, EPRS1, LINC02817, RNU6-403P, LOC105372984, SUSD4, DEGS1, NVL, CNIH3,
CNIH3-AS2, SRP9, EPHX1, TMEM63A, SDE2, ENSG00000289341, H3-3A, ENSG00000272562, ACBD3, ENSG00000275406, ITPKB-IT1, PSEN2, RPS18P3, JMJD4, SNAP47, C1orf35, IBA57-DT, ENSG00000215811, RNA5S17, RHOU, LINC02815, CCSAP, GALNT2, ENSG00000224407, COG2,
C1orf198, GNPAT, FSAF1, EGLN1, ENSG00000229228, DISC1, ENSG00000224436, RN7SL299P, NTPCR, AL161640.2, LOC124900421, ENSG00000289057, LINC01132, LNCATV, ENSG00000258082, LINC01348, B3GALNT2, LYST, GPR137B, LGALS8, AL359921.2, CHRM3-AS2, AL359764.3, ZBTB18, ENSG00000289055,
AL590483.4, DRC8, ENSG00000272195, SCCPDH, AHCTF1, ZNF669, ENSG00000224014, OR2B11, OR11L1, OR2T10, PGBD2, AL513304.1, ENSG00000231743, AL513303.1, ENSG00000233117, ENSG00000287023, ENSG00000228291, NET1, LINC02649, ENSG00000289934, AL390835.1, CELF2, USP6NL-AS1, PROSER2, DHTKD1,
MIR548Q, PRPF18, MIR1265, FAM107B, DCLRE1C, MEIG1, ACBD7, TRDMT1, PRPF38AP2, TMEM236, SLC39A12, NSUN6, ARL5B, AL590378.1, MALRD1-AS1, MIR1915, RNU6-1141P, DNAJC1, EBLN1, AL157831.2, LOC124902392, ENSG00000279819, KIAA1217, ARHGAP21, ENKUR,
GAD2, APBB1IP, ACBD5, AL160291.1, LOC124902596, LINC02652, ENSG00000232624, LOC105376478, ENSG00000289898, LOC105376479, ZEB1, ZEB1-AS1, ENSG00000231855, EPC1, CUL2, CREM, CCNY, ENSG00000271335, GJD4, ZNF248, ENSG00000236514, BMS1, RASGEF1A, HNRNPF, ENSG00000230555,
ENSG00000223910, ZNF32, ENSG00000226808, ZNF22-AS1, ZNF22, NCOA4, ENSG00000289636, ENSG00000289299, GDF2, ARHGAP22, AC060234.3, CSTF2T, CISD1, TFAM, AC067751.1, EGR2, REEP3, SIRT1, RUFY2, RPL26P29, TET1, SRGN, SUPV3L1, LOC101928994, SAR1A,
ENSG00000229097, PPA1, SGPL1, ENSG00000289738, VSIR, MIR7152, RNU7-38P, ENSG00000230526, ASCC1, ANAPC16, MSS51, USP54, AC073389.1, SYNPO2L, NDST2, ENSG00000272916, NDUFA8P1, KAT6B, COMTD1, ENSG00000279814, KCNMA1, COX6CP15, RN7SL284P, LINC00856, AC012560.1,
PPIF, ZCCHC24, ENSG00000235924, TSPAN14, RPS7P9, ENSG00000278333, RNU1-19P, MIR4678, AL138767.1, STAMBPL1, ACTA2, FAS, ENSG00000275693, CH25H, IFIT1, AL358613.2, HELLS, DNTT, TM9SF3, RPS2P36, SLIT1, GOLGA7B, GOLGA7B-DT, LOXL4, HIF1AN,
SLF2, AL138762.1, SFXN3, FBXW4, AC010789.2, KCNIP2, FBXL15, C10orf95-AS1, TRIM8, ENSG00000272933, NT5C2, INA, SH3PXD2A-AS1, MIR609, GSTO1, ITPRIP, ADD3, ADD3-AS1, MXI1, AL136368.1, AL136119.1, ZDHHC6, VTI1A, CASP7, LOC124900297,
ENSG00000288933, ADRB1, ABLIM1, SLC18A2, AL513324.1, SFXN4, PRDX3, RN7SL749P, INPP5F, MCMBP, WDR11, WDR11-DT, PLEKHA1, MIR3941, HMX3, LINC02641, AL731577.1, AL390236.1, AL355537.1, LOC124902559, C10orf143, AL592071.1, CALY, CYP2E1, BET1L,
RIC8A, PGGHG, IFITM1, SIGIRR, SLC25A22, PANO1, PIDD1, TSPAN4, AP2A2, LSP1, C11orf21, MRGPRE, NUP98, PGAP2, ENSG00000230593, ENSG00000224555, OR51T1, AC113331.1, ENSG00000176752, ENSG00000221031, HBD, BGLT3, OR52B6, TRIM6, TRIM6-TRIM34
